Organism: Homo sapiens
Source: DisGeNET, curated associations
Class: Neoplastic Process

Associated genes (7):
- IDH2 (isocitrate dehydrogenase (NADP(+)) 2): score 0.51; CTD, ORPHANET; 7 papers
- IDH1 (isocitrate dehydrogenase (NADP(+)) 1): score 0.37; CTD; 1 papers
- DTX1 (deltex E3 ubiquitin ligase 1): score 0.30; CTD; 1 papers
- GDNF (glial cell derived neurotrophic factor): score 0.30; CTD; 1 papers
- HES1 (hes family bHLH transcription factor 1): score 0.30; CTD; 1 papers
- HEY1 (hes related family bHLH transcription factor with YRPW motif 1): score 0.30; CTD; 1 papers
- GFOD3P (Gfo/Idh/MocA-like oxidoreductase domain containing 3, pseudogene): score 0.30; CTD; 1 papers

Disease: Mixed Oligodendroglioma-Astrocytoma
UMLS: C0280793
